protein import into peroxisome matrix, docking
Sus scrofa, Gene Ontology annotations

The process in which a complex formed of a peroxisome targeting sequence (PTS) receptor bound to a PTS-bearing protein docks with translocation machinery in the peroxisomal membrane.

Identifier: GO:0016560
Synonyms: peroxisome matrix protein import, docking; protein docking during peroxisome matrix protein import; protein docking during protein import into peroxisome matrix; protein docking during protein transport into peroxisome matrix; protein transport into peroxisome matrix, docking
Parent terms: is a intracellular protein localization; part of protein import into peroxisome matrix
Aspect: biological process
Evidence codes: IBA biological aspect of ancestor; IEA electronic annotation

Genes annotated directly (1):
- PEX14 (peroxisomal biogenesis factor 14): involved in, IEA; IBA
